Set: abnormal lipid level
Species: Mus musculus (genes given as human orthologs)
Database: Harmonizome dataset MPO Gene-Phenotype Associations
Description: any anomaly in the concentrations of fat-soluble substances (molecules composed of carbon and hydrogen and are characteristically insoluble in water) in the body (Mammalian Phenotype Ontology, MP_0001547)
Link: http://www.informatics.jax.org/searches/Phat.cgi?id=MP:0001547
Set type: phenotype
Association: gene-phenotype associations from phenotyping studies of knockout mice
Measurement: association by various assays depending on phenotype

Genes (712):
IL25, CDKAL1, MTA1, LIPG, PPP1R3B, CRHR2, GLG1, SERPINA12, DHRS2, GPR39, FABP1, ELK4, OSTM1, PEDS1, BBS12, LCH, VANGL2, DBN1, ELOVL2, CHD7, G6PC1, PEX7, ABCB11, CYSLTR2, TMEM167A,
ADRA1B, SIRT3, INSIG1, HADHA, TRPC2, IRS2, PDK4, IGFBP3, TNFSF4, SGO2, NPY6RP, PTGER4, LMF1, CLDN16, LIPA, IFT80, GCGR, EPB41L5, NEU4, TCEAL9, WWOX, ALMS1, AGTR2, PRKCD, VAV3,
CNOT3, CDKN1A, NR1D1, PPARA, MTRF1L, TBX19, SEC14L2, PPARGC1A, ASNS, OPA3, PTGIS, ABHD5, LDLRAP1, DIO1, APOA4, CHD2, GUSB, ACACB, HNF1A, USP33, KIT, APC, TACR1, NEDD4L, FGF23,
NOS1, SFRP5, MGAT4A, ACOT13, PRKAA2, KL, LPAR3, HPN, GALC, CLOCK, CISD2, PLA2G10, FABP6, ABCD1, PTPN1, NRCAM, APOE, CFTR, ERCC1, RAI1, HRH1, IL1RN, PLA2G6, PDE3B, GUCY2C,
APOBEC1, PRKAR2B, UGT8, MC4R, RARRES2, OMA1, ANGPTL8, ADCY8, HIF1AN, SLC13A1, TSHR, AQP12A, AHCYL1, HPRT1, NPY2R, ALOX5AP, LMNA, AKT2, CTF1, G6PC3, INPP5K, KCNK3, FFAR1, SYT1, OSMR,
MARK2, ANGPTL4, SLC5A10, KCNE3, THRB, CHKA, CSPG4, DBI, HSD11B1, GRIN2D, LRP6, DDIT3, TBC1D10A, SPART, FKBP5, PRKG1, MARK4, DAGLB, SGK1, SOAT1, MBOAT4, MGLL, LPL, RETREG3, SLC34A1,
SLC25A13, ATP1A1, PRKCI, PTGS1, UHMK1, GRHL3, TNS2, BBS4, SLC4A5, PPARGC1B, STEAP4, RNF10, STAR, TMEM68, SOAT2, MGAT4B, ABCC4, G0S2, HPGD, FAM117B, ACOX1, AHSG, RGN, BTK, CYP8B1,
KISS1R, HNF4A, TLR5, AKT1, ABCA2, MTTP, SPTLC2, KCNA6, ARHGEF4, ADGRF5, SCIMP, DDI2, CEACAM1, TUB, DBH, AQP7, SEC24A, SAMD4A, BCO2, PTGES3, EDARADD, CYB561, FABP7, CD4, ATP8B2,
STARD4, MYSM1, APOC1, CCDC77, NR1H3, MAP3K1, CYP24A1, FOXA2, NKX2-3, AVPR1A, PRLH, PRLHR, LEPR, CBX6, NPY5R, TGFB1, UTS2, PTGIR, PHYH, MALRD1, NPY1R, BBS5, COQ4, INS, PLVAP,
SERF1A, COL18A1, EPM2A, SORBS1, MUC2, UACA, OSBPL8, ATP8B1, ADGRG6, PDZK1, PRKAB1, IRS1, PLIN2, KLB, BGLAP, STK39, AP2A2, NPR1, SOCS2, DLK1, COL4A5, THEM5, SLC18A2, IL10, SLC34A2,
PMCH, NPHP3, GPIHBP1, P2RX6, PIK3CB, APOA2, CRTC2, DHCR24, LIPE, XPA, TCF7, ABCB4, PTGDR2, CAV1, ACOT11, SIRT7, VGF, SETD1A, IL1B, CHGA, TMC6, HCN4, OED, FGL1, SLC2A4,
DAGLA, PITPNA, DRD2, PARVB, NOS3, XPNPEP1, BCO1, AGL, POMC, SESN2, AQP3, TBC1D4, IL21R, MPV17, CAPZB, SIRT2, LRP5, TNFAIP1, TLR4, KDM3A, MRAP2, BSND, CIDEC, CIB2, RGS4,
AGT, SIRT6, AGRP, ALOX5, GSTK1, ABCD2, ADORA2B, GPRC6A, MYO6, DIXDC1, ASPM, SIK3, ADIPOR1, SREBF2, THRSP, CAT, SEC61A1, GPR26, NQO1, PLD2, ADCY10, SMPD3, ABCG5, MIA2, LONRF3,
SEC16B, ANGPTL3, ABCG1, CYB5R4, PCSK9, AEBP1, SLC9A3, PABPC4, FOXO1, TBC1D2B, TERF2IP, LPIN1, USH1C, AVPR1B, DARS2, ABCG4, BRD2, CPT1A, KPNA1, P2RY13, MIR378A, ASAH1, CYP11B2, CRHR1, CHKB,
CES1, ACSL4, NR0B2, NR1H4, UMOD, SLCO1B3, PEMT, CIDEB, BAG3, MECP2, PHEX, STK32A, ANGPTL6, LDLR, PON2, GALR3, CPE, HSD17B4, ACADL, ALDH16A1, PLTP, SCP2, NR5A1, CIDEA, ABCA7,
PLSCR3, NR5A2, CDKN1B, ADCYAP1, GPR12, GCK, MAPK8IP1, NCOR1, STAT6, ELOVL1, SLC34A3, PLIN5, FABP4, APOA5, ATXN2, MIR122, SREBF1, MEN1, REN, PLA2G3, SLC16A1, TRA2B, PTGES, KMT2B, SAA1,
GHR, FGF21, ARRDC3, TGFBR2, CNR1, JAK1, SLC4A4, MIER1, PSAP, NDUFS6, VAMP7, ABCA1, PLPP3, SST, VLDLR, INPPL1, GRID2, SRA1, KMT5B, SULT2B1, LAMA2, ZEB1, RAPGEF3, PSEN1, MYO7A,
CACNG3, HMGN3, TRAF3, PRPSAP2, SLC5A2, NCOA6, ADIPOQ, NEIL1, PNLIP, SSTR1, BHMT, ABCC2, FABP2, CREBBP, CDH23, TRPV5, DKK3, FLG, SERTAD2, WHRN, MOGAT2, PROX1, CRTC1, NDST3, SLC27A1,
SGPP1, AQP9, PLA2G12B, SCARB1, WRN, SERPINE1, CYP11A1, GBA2, CRBN, LIPI, APOA1, OCA2, CAVIN1, NPL, PLAGL2, LEP, CEBPB, PLP1, DGAT2, PRF1, PEX1, LIF, BSCL2, PCK1, NR3C1,
PDE8B, SLC23A2, SPTLC1, PLA2G15, ABCA12, NMU, ELOVL6, PPP1R3C, SLC2A2, SLCO2A1, ALPI, ALOX12B, FFAR3, ARHGDIA, SETMAR, ASAH2, MC2R, ABHD12, GHRHR, ELMOD1, VDR, FA2H, CBL, CD44, SERPINA6,
RSBN1, CRTC3, NXPH4, CLPS, SCG5, ELOVL4, SAR1B, TYK2, GNAS, GIT2, SELENOM, USHBP1, APOM, RORA, CERS6, CSF2, LPCAT1, CYP27A1, MYG1, CTH, CYP19A1, RETN, LCAT, PLIN1, ABCC6,
IFITM1, UCN, PITPNM1, SLC16A2, CXCL14, PTGS2, PIK3R1, GC, FTO, NR3C2, POR, AQP8, IFT88, SMYD2, MFSD2A, SLC40A1, NPC1L1, UCP3, PCTP, SLC25A4, G6PC2, NOS2, PNPLA2, DNAJC5G, CEBPA,
SLC10A2, TNF, SCNN1B, ANKRD26, SPP1, PROP1, NPC2, RASA3, APOC3, GAL, PDYN, MCF2L, ENTPD5, PPM1L, LGALS12, ACSBG1, UBE2B, LAMB2, CD36, NUAK2, PEX2, REG3G, ACADS, DNAJC15, PIKFYVE,
C3, ARSK, DLG4, ORAI1, CERS1, CACNA1B, SLC51A, LOC102723475, ACSS1, STARD10, CEP19, UCP1, HSD3B7, SLC38A10, CCDC120, NR2C2, GPBAR1, SC5D, MC3R, UBR1, SLC27A5, PITX3, SCD, DHCR7, VAV2,
GNMT, SLC20A1, CRH, MBP, PLIN4, HADH, ILKAP, FADS1, KLF15, SLC13A5, AGPS, DLG2, ESR1, NSUN2, GYS2, PON1, APOF, DGAT1, CERS3, GALNT3, CYP7A1, NCOA5, SLC2A8, NPC1, DGKB,
NEGR1, SNAP47, RNF7, MCHR1, LYPD3, TM9SF4, PRKAB2, HTR2C, PTDSS1, NTRK2, PPARD, SMPD1, MSTN, ACTB, FOXA1, ACD, TLR2, DLL1, TRPC3, GATM, UCN2, CYP11B1, GPAM, CHRM3, FGF10,
ITPRID2, APOB, STARD3, FADS2, HSD11B2, HMGN1, H6PD, PLAT, CCDC80, NCOA3, LIPC, SFTPA1, MBTPS1, SGMS2, PDE6B, DOP1B, CCL13, TBXA2R, CLDN7, AGPAT2, SLC26A3, MLXIPL, INSR, JUND, ABCG8,
GPX1, NR1D2, PANK1, ALOXE3, DEGS1, GNA11, RRM2B, MMP9, UBE3B, FFAR4, DECR1, TXNIP, DUSP1, ABCC3, PIK3C2A, PCMT1, CPT1C, PDE10A, SLC3A1, FABP3, BCAT2, BPNT1, MBOAT7, PPARG, EGR1,
ADIPOR2, WFS1, GPD2, AMACR, GTF2IRD1, WNK4, FFAR2, PEX11A, XDH, ECI1, SLC37A4, AKAP9
